# vaginal epithelium

Organism: Homo sapiens
Source: Harmonizome dataset TISSUES Text-mining Tissue Protein Expression Evidence Scores
Set type: tissue
Association: protein-tissue associations from automated text-mining of biomedical literature
Measurement: association by text-mining

Vaginal epithelium is stratified squamous epithelium having a thickness of 15-200 microns. (BRENDA Tissue and Enzyme Source Ontology, BTO_0000422)

Genes (137):
ESR1, TSPY4, NECTIN1, VPS11, SPRR3, DEFA5, USP49, DEFB104A, CXCL8, CCL20, SKAP2, SLPI, SPRR1B, SYNE2, SHBG, ZC3H12D, TLR2, EIF4A3, MICOS13, PGR, CD79A, GML, S100A8, ESR2, DEFB4A,
CD4, INSL6, DSE, LTF, CCR5, FGF7, AR, EPHA6, FLCN, IFI44, CD207, AQP2, IVL, S100A9, KRT4, C3, DACT1, CLU, TGFB3, TSPO, TNFRSF14, SFN, TLR6, DEFB104B, AQP6,
UST, SPAG11A, OLFM4, YJU2B, TLR3, LORICRIN, KRT1, TRIM47, LAP3, SPAG11B, GZMK, TFF1, RPGRIP1L, FN1, PDE5A, MYDGF, SRD5A1, TCHH, CTSL, CD209, TGM1, NME1-NME2, TLR4, ATAD2, ADAM10,
DYNLRB1, PLXNB1, DDX4, CTSA, TSPY1, TF, AQP3, GYPC, FBLN5, SFTPA1, KLK5, HSD17B3, HOXA13, FUT1, IRF3, KLK1, CD1A, PIGR, NME2, TGFB2, ALB, TNF, AGR2, FOS, SERPINA4,
ADH4, CRLF2, TSPY3, TSPY10, MUC7, LGMN, CSF2, MRC1, PGLYRP1, GET4, SLURP1, AREG, CSN1S1, SEMA4D, RNH1, MUC16, TLR9, ICAM3, PLS1, RBP2, SRD5A2, INS, S100A7, CLEC4M, CCL2,
BMP4, KRT13, MKI67, EZR, RFXANK, ALPG, ALPL, ALPP, ASL, SPAM1, IL1B, PAPSS1
